myoblast fusion
Canis lupus familiaris, Gene Ontology annotations

A process in which non-proliferating myoblasts fuse to existing fibers or to myotubes to form new fibers. A myoblast is a mononucleate cell type that, by fusion with other myoblasts, gives rise to the myotubes that eventually develop into skeletal muscle fibers.

Identifier: GO:0007520
Parent terms: is a syncytium formation by cell-cell fusion; part of myotube differentiation
Child terms with annotated genes: myoblast fusion involved in skeletal muscle regeneration (3)
Aspect: biological process
Evidence codes: IBA biological aspect of ancestor; IEA electronic annotation; IMP mutant phenotype

Genes annotated directly (5):
- DOCK5 (dedicator of cytokinesis 5): involved in, IBA; IEA
- CAR1 (syncytin-Car1): acts upstream of or within, IMP PMID:27589388
- MYMX (myomixer, myoblast fusion factor): involved in, IEA; IBA
- DOCK1 (dedicator of cytokinesis 1): involved in, IBA; IEA
- DOCK2 (dedicator of cytokinesis 2): involved in, IBA; IEA

Genes annotated directly: involved in, IEA (5):
- ADAMTS5 (ADAM metallopeptidase with thrombospondin type 1 motif 5)
- ADGRB3 (adhesion G protein-coupled receptor B3)
- FER1L5 (fer-1 like family member 5)
- MYMK (myomaker, myoblast fusion factor)
- NPHS1 (NPHS1 adhesion molecule, nephrin)

Further genes annotated to more specific terms (2):
CD9 PTGFRN
